Organism: Caenorhabditis elegans
Source: Gene Ontology annotations
Aspect: biological process
Evidence codes: IBA biological aspect of ancestor; IGI genetic interaction

Genes annotated directly (4):
- abl-1 (F-actin binding domain-containing protein;Tyrosine-protein kinase;Tyrosine-protein kinase abl-1): involved in, IGI with ced-10 PMID:19402756
- pdr-1 (E3 ubiquitin-protein ligase parkin;RBR-type E3 ubiquitin transferase;Ubiquitin-like domain-containing protein): involved in, IGI with ced-10 (results in movement of hermaphrodite distal tip cell) PMID:24625979
- srgp-1 (Rho-GAP domain-containing protein): involved in, IGI with ced-10 PMID:21170032; IBA
- swan-1 (WD_REPEATS_REGION domain-containing protein): involved in, IGI with ced-10 PMID:16980389

Genes annotated directly: involved in, IBA (4):
rap-2, D1081.4, rap-3, D1081.12

Further genes annotated to more specific terms (5):
- blmp-1 (B lymphocyte-induced maturation protein 1 homolog)
- egl-20 (Protein Wnt)
- mig-39 (HAT C-terminal dimerization domain-containing protein;Zinc finger BED domain-containing protein 39)
- vab-3 (Paired box protein 6 homolog)
- vab-8 (Kinesin-like protein vab-8)

GO term: negative regulation of cell migration
Any process that stops, prevents, or reduces the frequency, rate or extent of cell migration.
Identifier: GO:0030336
Synonyms: down regulation of cell migration; down-regulation of cell migration; downregulation of cell migration
Parent terms: is a regulation of cell migration; is a negative regulation of cell motility
Regulates: negatively regulates cell migration
Child terms with annotated genes: negative regulation of distal tip cell migration (3); negative regulation of neuron migration (2)
